# PMC8141444-jitc-2020-001335supp006.xlsx-EPZ011989 Response signatures-Down By EPZ011989

Organism: Homo sapiens
Source: Enrichr library Rummagene signatures
Set type: gene sets mined from supplementary tables of open-access papers
Resource: https://rummagene.com/

Labelled down (270):
ABCB6 ABCB7 ACOT7 ADAT2 AFMID AGPS AGTRAP AIFM1 AK2 AK6 AKIP1 ALDOC ANKRD39 APOL6 ARHGAP11A ARHGAP19 ARHGEF6 ARIH2 ARL4D ASCL1 ASPH ASS1 ATAD2 ATF3 ATL3
ATP1B3 AURKA AURKB BBIP1 BCL2L12 CCDC28B CCDC71L CCNB2 CCT8 CDC25B CDCA3 CDCA8 CDKN3 CDR2L CENPH CEP44 CHAC1 CHCHD10 CKS1B CLEC2D CNIH4 CNOT1 COLGALT1 COQ2 COQ3
COX17 CSNK2B CWF19L1 CWH43 CYB5R5 DARS2 DAZAP1 DDIT3 DDX21 DIAPH3 DIMT1 DNAJC2 DNPEP DNPH1 DSN1 DUS4L E2F1 E2F2 ECI2 EEF1AKMT2 EI24 EIF2AK1 ELP2 EMG1 ENKD1
ENO2 ENO3 ENTREP3 ERP29 ESPL1 EXOSC1 EXOSC4 EXOSC7 FAF1 FAM219A FANCE FANCI FARSB FOSL2 FTH1 FTL GCAT GDF15 GGCT GPANK1 GPD2 HDGF HEXB HJURP HK2
HMMR HOXC5 HSBP1L1 HSPA4 IMPDH1 INHBE IPO5 ISG20 JTB KCNJ8 KIF20A KIF20B KLF7 KMT5A LAS1L LRP4 MAK16 MALSU1 MASTL MCM8 ME1 MEA1 METTL21A MFSD2B MLST8
MRI1 MRPS30 MRPS34 MTFMT MTHFD1 MTHFD1L MTIF2 MXD3 MYO19 NAA25 NAAA NAMPT NARS1 NAT10 NDC1 NECTIN3 NFS1 NIPSNAP2 NME3 NME4 NOD1 NPM3 NR2F6 NUF2 NUP155
NUP210 NXPE3 OIP5 PAICS PANK3 PCK2 PCLAF PCMT1 PDAP1 PGAM1 PGAM4 PGK1 PIGS PIM3 PIR PITPNC1 PLAAT1 PLTP POC1A POC1B PPP1R35 PPP1R3B PRDX1 PRDX4 PRIM1
PRKAR2A PRR11 PRSS12 PSME2 PSRC1 PTCHD4 PTGES3 PTPMT1 PTPRF PTTG1 PTTG2 PTTG3P RAB12 RAD51 RAD51AP1 RANBP1 RCCD1 REEP2 REXO2 RFXAP RHBDD1 RHEBL1 RIMS3 RNASEH2A RNF145
RNF168 RPA3 RPE RPEL1 RRP7A RRP7BP RTN4IP1 RUMY1 RUMY2 RUMY3 RUMY4 RWDD4 SCARA3 SCARB1 SCO1 SERINC5 SFT2D1 SFXN4 SLC1A5 SLC29A1 SLC35A3 SLC37A4 SLC39A4 SLC3A2 SLC48A1
SLC4A1AP SLC7A1 SLC7A5 SMS SNAPC5 SNRPA1 SOD2 SORD TACC3 TAF5 TAMM41 TAPBPL TATDN1 TBL1XR1 TEX19 TFB1M TIMM9 TLCD1 TMA16 TMEM120A TMEM14B TMEM14C TMEM14DP TMEM14EP TMEM186
TMEM209 TMEM223 TMEM51 TMEM79 TPP1 TRAP1 TRIM9 TRPM3 TSEN34 TTC33 TTL TUBB4B UBE2D2 UQCC2 WARS1 WDR4 XPO6 YWHAE ZNF217 ZNRD2

Study: PMC8141444
